DNA strand invasion
Schizosaccharomyces pombe, Gene Ontology annotations

The process in which the nucleoprotein complex (composed of the broken single-strand DNA and the recombinase) searches and identifies a region of homology in intact duplex DNA. The broken single-strand DNA displaces the like strand and forms Watson-Crick base pairs with its complement, forming a duplex in which each strand is from one of the two recombining DNA molecules.

Identifier: GO:0042148
Synonyms: Rad51-mediated strand invasion; strand invasion
Parent terms: is a DNA metabolic process; part of DNA recombination
Child terms with annotated genes: meiotic strand invasion (6)
Aspect: biological process
Evidence codes: IBA biological aspect of ancestor; IDA direct assay; IEA electronic annotation; TAS traceable author statement

Genes annotated directly (6):
- dmc1 (RecA family recombinase DMC1): involved in, IDA PMID:16921379; IBA
- rad51 (RecA family recombinase RAD51): involved in, IDA PMID:16921379; IBA; IEA
- rad55 (DNA recombination mediator, RecA family ATPase Rad55/Rhp55): involved in, TAS PMID:17353272
- rad57 (DNA recombination mediator, RecA family ATPase Rad57/Rhp57): involved in, IBA
- sfr1 (DNA recombination mediator Sfr1): involved in, IDA (part of double-strand break repair via homologous recombination) PMID:32204793
- swi5 (protein Swi5): involved in, IDA (part of double-strand break repair via homologous recombination) PMID:32204793

Further genes annotated to more specific terms (2):
mcp7, meu13
